microRNA set: platelet-derived growth factor receptor signaling pathway (GO:0048008)
Species: Homo sapiens
Database: miEAA, GO Annotations indirect mature

microRNAs (307):
hsa-miR-31-5p, hsa-miR-4659b-5p, hsa-miR-34c-5p, hsa-miR-3692-5p, hsa-miR-1224-3p, hsa-miR-371a-5p, hsa-miR-3689b-3p, hsa-miR-548aj-3p, hsa-miR-29b-3p, hsa-miR-6817-3p, hsa-miR-20a-3p, hsa-miR-3934-5p, hsa-miR-4728-5p, hsa-miR-221-3p, hsa-miR-507, hsa-miR-3149, hsa-miR-130b-5p, hsa-miR-3680-3p, hsa-miR-184, hsa-miR-6132, hsa-miR-128-3p, hsa-miR-106a-5p, hsa-miR-363-5p, hsa-miR-30b-5p, hsa-miR-1827,
hsa-miR-4668-5p, hsa-let-7g-5p, hsa-miR-557, hsa-miR-6799-5p, hsa-miR-105-5p, hsa-miR-152-3p, hsa-miR-93-5p, hsa-miR-4454, hsa-let-7d-5p, hsa-miR-224-3p, hsa-miR-6501-3p, hsa-miR-146b-3p, hsa-miR-1233-5p, hsa-miR-1303, hsa-miR-338-5p, hsa-miR-20a-5p, hsa-miR-224-5p, hsa-miR-6507-5p, hsa-miR-4659a-5p, hsa-miR-627-3p, hsa-miR-182-5p, hsa-miR-32-5p, hsa-miR-526b-3p, hsa-miR-338-3p, hsa-miR-6728-3p,
hsa-miR-548aa, hsa-miR-7515, hsa-miR-1909-3p, hsa-miR-24-3p, hsa-miR-4455, hsa-miR-150-5p, hsa-miR-2276-3p, hsa-miR-203a-5p, hsa-miR-6882-3p, hsa-miR-6768-5p, hsa-miR-5007-5p, hsa-miR-335-5p, hsa-miR-6809-3p, hsa-miR-3148, hsa-miR-509-3p, hsa-miR-5701, hsa-miR-6071, hsa-miR-218-1-3p, hsa-miR-122b-5p, hsa-miR-362-3p, hsa-miR-3612, hsa-miR-145-5p, hsa-miR-544a, hsa-miR-27a-5p, hsa-miR-130b-3p,
hsa-miR-6831-5p, hsa-miR-548aq-3p, hsa-miR-548x-3p, hsa-miR-2276-5p, hsa-miR-15b-5p, hsa-miR-4757-5p, hsa-miR-3689d, hsa-miR-514a-3p, hsa-miR-616-5p, hsa-miR-124-3p, hsa-miR-6739-5p, hsa-miR-372-5p, hsa-miR-548j-3p, hsa-miR-764, hsa-miR-7853-5p, hsa-miR-7110-3p, hsa-miR-4716-3p, hsa-miR-142-3p, hsa-miR-376a-2-5p, hsa-miR-4458, hsa-miR-4726-5p, hsa-miR-29c-3p, hsa-miR-19b-1-5p, hsa-miR-3688-5p, hsa-miR-4691-5p,
hsa-miR-6880-5p, hsa-miR-548t-3p, hsa-miR-190a-5p, hsa-miR-4777-3p, hsa-miR-4770, hsa-miR-22-3p, hsa-miR-5582-3p, hsa-miR-371b-5p, hsa-miR-1277-5p, hsa-miR-6873-3p, hsa-miR-155-5p, hsa-miR-329-3p, hsa-miR-6883-5p, hsa-miR-205-5p, hsa-miR-6877-3p, hsa-miR-483-5p, hsa-miR-1-3p, hsa-miR-28-5p, hsa-miR-92b-3p, hsa-miR-5011-5p, hsa-miR-181a-5p, hsa-miR-98-5p, hsa-miR-3978, hsa-miR-548c-3p, hsa-miR-6079,
hsa-miR-6819-3p, hsa-miR-4686, hsa-miR-3153, hsa-miR-6516-3p, hsa-miR-574-5p, hsa-miR-5681a, hsa-miR-6785-5p, hsa-miR-6124, hsa-miR-129-5p, hsa-miR-8485, hsa-miR-93-3p, hsa-miR-212-5p, hsa-miR-4776-3p, hsa-miR-4322, hsa-miR-519b-3p, hsa-miR-15a-5p, hsa-miR-6895-5p, hsa-miR-376a-5p, hsa-miR-3139, hsa-miR-20b-5p, hsa-let-7b-5p, hsa-miR-522-3p, hsa-miR-4753-3p, hsa-miR-6778-5p, hsa-miR-299-3p,
hsa-let-7f-5p, hsa-miR-9500, hsa-miR-548am-3p, hsa-miR-8075, hsa-miR-140-5p, hsa-miR-19b-2-5p, hsa-miR-6885-3p, hsa-miR-1273h-5p, hsa-miR-597-5p, hsa-miR-6792-3p, hsa-miR-196b-3p, hsa-miR-6758-5p, hsa-miR-519c-3p, hsa-miR-30b-3p, hsa-miR-6722-3p, hsa-miR-6851-5p, hsa-miR-3179, hsa-miR-143-3p, hsa-miR-3154, hsa-miR-671-5p, hsa-miR-4451, hsa-miR-6744-3p, hsa-miR-29a-3p, hsa-miR-638, hsa-miR-630,
hsa-miR-450b-5p, hsa-miR-4500, hsa-miR-139-3p, hsa-miR-33a-5p, hsa-miR-186-3p, hsa-miR-9-5p, hsa-miR-6836-5p, hsa-miR-146b-5p, hsa-miR-320a-3p, hsa-miR-298, hsa-miR-520g-3p, hsa-miR-6510-5p, hsa-miR-650, hsa-miR-373-5p, hsa-miR-4719, hsa-miR-548ah-3p, hsa-miR-6832-5p, hsa-miR-6821-3p, hsa-miR-4533, hsa-miR-3125, hsa-miR-369-5p, hsa-miR-4436a, hsa-miR-218-5p, hsa-miR-642a-5p, hsa-miR-4265,
hsa-miR-4672, hsa-miR-6721-5p, hsa-miR-6088, hsa-miR-149-3p, hsa-miR-195-5p, hsa-miR-7-5p, hsa-miR-4326, hsa-miR-4789-5p, hsa-miR-4772-3p, hsa-miR-26a-5p, hsa-miR-6813-3p, hsa-miR-6867-5p, hsa-miR-767-5p, hsa-miR-6746-5p, hsa-miR-6833-3p, hsa-miR-190b-5p, hsa-miR-26b-5p, hsa-miR-936, hsa-miR-7106-3p, hsa-miR-204-5p, hsa-miR-654-3p, hsa-miR-6878-3p, hsa-miR-6778-3p, hsa-miR-2278, hsa-miR-548ap-3p,
hsa-miR-6730-5p, hsa-miR-580-5p, hsa-miR-455-3p, hsa-miR-4469, hsa-miR-511-3p, hsa-miR-328-3p, hsa-miR-7106-5p, hsa-miR-130a-3p, hsa-miR-519a-3p, hsa-miR-449a, hsa-miR-206, hsa-miR-3202, hsa-miR-4266, hsa-miR-505-3p, hsa-miR-2052, hsa-miR-148a-3p, hsa-miR-514b-3p, hsa-miR-17-5p, hsa-miR-6511a-5p, hsa-miR-1910-3p, hsa-miR-625-5p, hsa-miR-5590-5p, hsa-miR-4280, hsa-miR-6745, hsa-miR-3689a-3p,
hsa-miR-582-3p, hsa-miR-6779-5p, hsa-miR-6733-5p, hsa-miR-186-5p, hsa-miR-92a-3p, hsa-miR-3916, hsa-miR-6892-3p, hsa-miR-6749-3p, hsa-miR-6790-3p, hsa-miR-4747-5p, hsa-miR-190a-3p, hsa-miR-520h, hsa-miR-449b-5p, hsa-miR-548au-3p, hsa-miR-519d-3p, hsa-miR-4694-3p, hsa-miR-6859-5p, hsa-miR-3158-3p, hsa-miR-891a-3p, hsa-miR-6856-5p, hsa-miR-16-5p, hsa-miR-628-5p, hsa-miR-708-5p, hsa-miR-4635, hsa-miR-26a-2-3p,
hsa-miR-34a-5p, hsa-miR-6794-5p, hsa-miR-6828-5p, hsa-miR-106b-5p, hsa-miR-375-3p, hsa-miR-3122, hsa-miR-4296, hsa-let-7c-5p, hsa-miR-4768-5p, hsa-miR-125a-3p, hsa-miR-33b-5p, hsa-miR-7847-3p, hsa-miR-5585-3p, hsa-miR-592, hsa-miR-615-3p, hsa-miR-488-3p, hsa-miR-21-5p, hsa-let-7i-5p, hsa-miR-548ae-3p, hsa-let-7a-5p, hsa-miR-518a-5p, hsa-miR-6780a-5p, hsa-miR-27b-5p, hsa-miR-378a-5p, hsa-miR-19a-5p,
hsa-miR-3927-3p, hsa-miR-5000-3p, hsa-let-7e-5p, hsa-miR-4640-5p, hsa-miR-3689c, hsa-miR-5196-5p, hsa-miR-10b-5p
